Organism: Danio rerio
Source: Gene Ontology annotations
Aspect: biological process
Evidence codes: IBA biological aspect of ancestor; IEA electronic annotation; ISS sequence or structural similarity

Genes annotated directly (4):
- xpo6 (exportin 6): involved in, IEA; ISS; IBA
- xpo1a (exportin 1 (CRM1 homolog, yeast) a): involved in, IEA
- xpo5 (exportin 5): involved in, IEA
- xpo1b (exportin 1 (CRM1 homolog, yeast) b): involved in, IEA

Genes annotated directly: involved in, IBA (7):
ran xpo7 cchcr1 nup88 xpo4 cse1l strada

GO term: protein export from nucleus
The directed movement of a protein from the nucleus into the cytoplasm.
Identifier: GO:0006611
Synonyms: protein export from cell nucleus; protein export out of nucleus; protein transport from nucleus to cytoplasm; protein-nucleus export
Parent terms: is a intracellular protein transport; is a nuclear export
